ARAF (A-Raf proto-oncogene, serine/threonine kinase)
Homo sapiens, KEA3, STRING.bind library

Content: physical partners from STRING

Interacting proteins (97):
- A1BG-AS1 (A1BG antisense RNA 1)
- APBB1IP (amyloid beta precursor protein binding family B member 1 interacting protein)
- ARR3 (arrestin 3)
- ARRB1 (arrestin beta 1)
- ARRB2 (arrestin beta 2)
- BDNF (brain derived neurotrophic factor)
- BIRC6 (baculoviral IAP repeat containing 6)
- BRAF (B-Raf proto-oncogene, serine/threonine kinase)
- CASK (calcium/calmodulin dependent serine protein kinase)
- CNKSR1 (connector enhancer of kinase suppressor of Ras 1)
- CNKSR2 (connector enhancer of kinase suppressor of Ras 2)
- CNKSR3 (CNKSR family member 3)
- CSK (C-terminal Src kinase)
- CSNK2A1 (casein kinase 2 alpha 1)
- CSNK2A2 (casein kinase 2 alpha 2)
- CSNK2A3 (casein kinase 2 alpha 3)
- CSNK2B (casein kinase 2 beta)
- DLG5 (discs large MAGUK scaffold protein 5)
- FGA (fibrinogen alpha chain)
- FGB (fibrinogen beta chain)
- FGG (fibrinogen gamma chain)
- FN1 (fibronectin 1)
- FRK (fyn related Src family tyrosine kinase)
- FYN (FYN proto-oncogene, Src family tyrosine kinase)
- GRID2IP (Grid2 interacting protein)
- GTF2F1 (general transcription factor IIF subunit 1)
- HIPK4 (homeodomain interacting protein kinase 4)
- HRAS (HRas proto-oncogene, GTPase)
- IGDCC3 (immunoglobulin superfamily DCC subclass member 3)
- IPCEF1 (interaction protein for cytohesin exchange factors 1)
- IQGAP1 (IQ motif containing GTPase activating protein 1)
- ITGA2B (integrin subunit alpha 2b)
- ITGB3 (integrin subunit beta 3)
- JAK1 (Janus kinase 1)
- JAK2 (Janus kinase 2)
- JAK3 (Janus kinase 3)
- KIF16B (kinesin family member 16B)
- KRAS (KRas proto-oncogene, GTPase)
- KSR1 (kinase suppressor of ras 1)
- KSR2 (kinase suppressor of ras 2)
- LAMTOR2 (late endosomal/lysosomal adaptor, MAPK and MTOR activator 2)
- LAMTOR3 (late endosomal/lysosomal adaptor, MAPK and MTOR activator 3)
- LNX1 (ligand of numb-protein X 1)
- MAGI3 (membrane associated guanylate kinase, WW and PDZ domain containing 3)
- MAP2K1 (mitogen-activated protein kinase kinase 1)
- MAP2K2 (mitogen-activated protein kinase kinase 2)
- MAP2K5 (mitogen-activated protein kinase kinase 5)
- MAP2K7 (mitogen-activated protein kinase kinase 7)
- MAPK1 (mitogen-activated protein kinase 1)
- MAPK11 (mitogen-activated protein kinase 11)
- MAPK12 (mitogen-activated protein kinase 12)
- MAPK13 (mitogen-activated protein kinase 13)
- MAPK14 (mitogen-activated protein kinase 14)
- MAPK3 (mitogen-activated protein kinase 3)
- MAPK7 (mitogen-activated protein kinase 7)
- MARK3 (microtubule affinity regulating kinase 3)
- NCOA1 (nuclear receptor coactivator 1)
- NELFCD (negative elongation factor complex member C/D)
- NGF (nerve growth factor)
- NRAS (NRAS proto-oncogene, GTPase)
- NTF3 (neurotrophin 3)
- NTF4 (neurotrophin 4)
- NTRK1 (neurotrophic receptor tyrosine kinase 1)
- NTRK2 (neurotrophic receptor tyrosine kinase 2)
- NTRK3 (neurotrophic receptor tyrosine kinase 3)
- PAQR3 (progestin and adipoQ receptor family member 3)
- PATJ (PATJ crumbs cell polarity complex component)
- PDZD2 (PDZ domain containing 2)
- PEBP1 (phosphatidylethanolamine binding protein 1)
- PPP2CA (protein phosphatase 2 catalytic subunit alpha)
- PPP2CB (protein phosphatase 2 catalytic subunit beta)
- RAF1 (Raf-1 proto-oncogene, serine/threonine kinase)
- RAP1A (RAP1A, member of RAS oncogene family)
- RAP1B (RAP1B, member of RAS oncogene family)
- RGS12 (regulator of G protein signaling 12)
- RIT1 (Ras like without CAAX 1)
- RIT2 (Ras like without CAAX 2)
- RRAS (RAS related)
- RRAS2 (RAS related 2)
- SAMD12 (sterile alpha motif domain containing 12)
- SFN (stratifin)
- SGK3 (serum/glucocorticoid regulated kinase family member 3)
- SHOC2 (SHOC2 leucine rich repeat scaffold protein)
- SPRY2 (sprouty RTK signaling antagonist 2)
- SRC (SRC proto-oncogene, non-receptor tyrosine kinase)
- TLN1 (talin 1)
- TSC22D3 (TSC22 domain family member 3)
- VCL (vinculin)
- VWF (von Willebrand factor)
- WDR83 (WD repeat domain 83)
- YES1 (YES proto-oncogene 1, Src family tyrosine kinase)
- YWHAB (tyrosine 3-monooxygenase/tryptophan 5-monooxygenase activation protein beta)
- YWHAE (tyrosine 3-monooxygenase/tryptophan 5-monooxygenase activation protein epsilon)
- YWHAG (tyrosine 3-monooxygenase/tryptophan 5-monooxygenase activation protein gamma)
- YWHAH (tyrosine 3-monooxygenase/tryptophan 5-monooxygenase activation protein eta)
- YWHAQ (tyrosine 3-monooxygenase/tryptophan 5-monooxygenase activation protein theta)
- YWHAZ (tyrosine 3-monooxygenase/tryptophan 5-monooxygenase activation protein zeta)
